Transient global amnesia
Homo sapiens, Enrichr library Rare Diseases AutoRIF Gene Lists

Set type: genes associated with a disease
Resource: https://amp.pharm.mssm.edu/geneshot/

Genes (37):
- ADA (adenosine deaminase)
- BDNF (brain derived neurotrophic factor)
- GIP (gastric inhibitory polypeptide)
- NEB (nebulin)
- AFP (alpha fetoprotein)
- AGT (angiotensinogen)
- SARAF (store-operated calcium entry associated regulatory factor)
- MRAS (muscle RAS oncogene homolog)
- CAD (carbamoyl-phosphate synthetase 2, aspartate transcarbamylase, and dihydroorotase)
- PDF (peptide deformylase, mitochondrial)
- POLE (DNA polymerase epsilon, catalytic subunit)
- TRIO (trio Rho guanine nucleotide exchange factor)
- CA2 (carbonic anhydrase 2)
- UNG (uracil DNA glycosylase)
- BAD (BCL2 associated agonist of cell death)
- PDE5A (phosphodiesterase 5A)
- KIN (Kin17 DNA and RNA binding protein)
- GAA (alpha glucosidase)
- FOS (Fos proto-oncogene, AP-1 transcription factor subunit)
- CA3 (carbonic anhydrase 3)
- AGA (aspartylglucosaminidase)
- VIP (vasoactive intestinal peptide)
- ECD (ecdysoneless cell cycle regulator)
- PRNP (prion protein (Kanno blood group))
- CA4 (carbonic anhydrase 4)
- POMC (proopiomelanocortin)
- BCR (BCR activator of RhoGEF and GTPase)
- NOTCH3 (notch receptor 3)
- CA1 (carbonic anhydrase 1)
- ADM (adrenomedullin)
- STAR (steroidogenic acute regulatory protein)
- MPG (N-methylpurine DNA glycosylase)
- MPO (myeloperoxidase)
- CAST (calpastatin)
- PRKN (parkin RBR E3 ubiquitin protein ligase)
- APOE (apolipoprotein E)
- GAN (gigaxonin)
